Gene set: lymph node tuberculosis
Species: Homo sapiens
Database: Harmonizome dataset DISEASES Text-mining Gene-Disease Association Evidence Scores
Description: An extrapulmonary tuberculosis that is located_in lymph node, and has_symptom lymphadenopathy, has_symptom fever, has_symptom weight loss, has_symptom fatigue, has_symptom night sweats and has_symptom cough. (Human Disease Ontology, DOID_4889)
Set type: disease
Association: gene-disease associations from automated text-mining of biomedical literature
Measurement: association by text-mining

Genes (20):
JTB EPC2 FEZF1 FEZF2 ALYREF PTBP2 FBLN5 THRA CD4 SMUG1 CAMP CD22 ITGB3 CD7 GAPDH CD33 ADA THY1 FLT1 CD34
